Gene set: MP_ABNORMAL_CEREBELLUM_LOBULE_MORPHOLOGY
Species: Mus musculus
Database: MSigDB 2026.2.Mm, Mammalian Phenotype Ontology
Description: any structural anomaly of the ten gyri of the cerebellar cortex
Exact source: MP:0009964

Members (70):
Abl1, Adgrg1, Ahi1, Arcn1, Atoh1, B4galt2, Ccnd2, Cdk5, Cep290, Cers1, Chd7, Chmp1a, Cit, Ctnna2, Cxcr4, Dab1, Dner, Dscam, En1, En2, Fign, Fkrp, Foxp2, Fubp1, Gabrb3,
Gas1, Gli2, Gli3, Gnpat, Grid2, Kcnj6, Khdrbs1, Lmnb2, Lmx1a, Lrp8, Map1b, Met, Mid1, Msx2, Myh10, Ndufs4, Neurod4, Nfia, Nfib, Npas3, Otx1, Pax5, Pex2, Plcb4, Plxnb2,
Pole4, Pomgnt1, Pomk, Pou1f1, Reln, Rogdi, Rora, Sema4c, Skor2, Sun1, Tmem176b, Trp53, Unc5c, Vldlr, Wwox, Zbtb18, Zfp423, Zic1, Zic3, Zic4
